Organism: Candida dubliniensis CD36
Source: Gene Ontology annotations
Aspect: biological process
Evidence codes: IEA electronic annotation

Genes annotated directly (1):
- CD36_46680 (cohesin-loading factor complex subunit): acts upstream of or within, IEA

Further genes annotated to more specific terms (264):
ADAEC AHR1 ARG81 ARG83 ARO80 ASC1 ASG1 ASH1 ASH2 BDF1 BRE1 BRG1 BUR2 CAP1 CAP4 CAT8 CD36_00270 CD36_01460 CD36_01660 CD36_02650 CD36_03160 CD36_03170 CD36_03250 CD36_03850 CD36_05420
CD36_05760 CD36_06280 CD36_07690 CD36_08050 CD36_11000 CD36_11150 CD36_11570 CD36_11750 CD36_12360 CD36_16700 CD36_16910 CD36_17070 CD36_22760 CD36_23130 CD36_23560 CD36_25570 CD36_28180 CD36_28480 CD36_29580 CD36_34660 CD36_40450 CD36_41980 CD36_42830 CD36_44920 CD36_52530
CD36_52560 CD36_60550 CD36_61980 CD36_62990 CD36_63610 CD36_70130 CD36_70460 CD36_72250 CD36_73530 CD36_81180 CD36_81500 CD36_82230 CD36_82450 CD36_82750 CD36_86080 CD36_86120 CD36_86140 CD36_86310 CD36_86330 CD36_86980 CDC39 CDC5 CDC68 CKA1 CKB2
CMK2 CPH1 CTA4 CTA7 CTA8 CTF1 CUP2 CUP9 CWT1 CYR1 CZF1 DAL81 DCP2 DED1 EAF3 EAF7 ECM22 ELP3 ESA1 ESS1 FCR1 FCR3 FGR17 FGR27 FHL1
FKH2 GAL4 GAT1 GCN1 GCN2 GCN4 GCN5 GLC7 GLN3 GPA2 GRF10 GZF3 HAC1 HAL9 HAP2 HAP3 HAP31 HAP41 HAP42 HAP43 HCM1 HDA1 HHT2 HHT21 HIR1
HOG1 HOS2 HRK1 HSP90 HST1 HST2 HST3 IFH1 IRE1 LEU3 LYS14 LYS142 LYS143 LYS144 MAC1 MED1 MED10 MED11 MED14 MED15 MED17 MED18 MED19 MED20 MED22
MED4 MED7 MED8 MED9 MET28 MET4 MRR1 MRR2 MTLALPHA1 MTLALPHA2 NAM7 NDT80 NGG1 NOT3 NOT5 NRP1 PAPalpha POB3 POL2 POL5 PPR1 PUT3 RAD6 RAT1 RCA1
REP1 RFX1 RFX2 RGT1 RMS1 ROB1 RPD31 RRP6 RTT109 SAS2 SAS3 SEF1 SEF2 SFL1 SFL2 SFU1 SIN3 SKN7 SKO1 SNF1 SNF2 SOH1 SPT5 SRB8 SRB9
SSN3 SSN8 SSU72 STB5 SUC1 SUT1 SWC4 SWI1 SWI4 TAC1 TAF14 TEA1 TEC1 TFG1 TLO1 TLO2 TOR1 TPK2 TRA1 UGA3 UGA32 UGA33 UME6 UME7 UPC2
WAR1 WOR2 WOR4 YAF9 YDJ1 YOX1 ZCF1 ZCF10 ZCF11 ZCF13 ZCF14 ZCF15 ZCF16 ZCF17 ZCF18 ZCF19 ZCF2 ZCF20 ZCF21 ZCF22 ZCF23 ZCF24 ZCF25 ZCF26 ZCF27
ZCF29 ZCF3 ZCF30 ZCF31 ZCF32 ZCF35 ZCF38 ZCF39 ZCF4 ZCF5 ZCF8 ZCF9 ZFU2 ZNC1

GO term: regulation of gene expression
Any process that modulates the frequency, rate or extent of gene expression. Gene expression is the process in which a gene's coding sequence is converted into a mature gene product (protein or RNA).
Identifier: GO:0010468
Parent terms: is a regulation of macromolecule biosynthetic process
Regulates: regulates gene expression
Child terms with annotated genes: regulation of DNA-templated transcription (211); post-transcriptional regulation of gene expression (16); positive regulation of gene expression (6); negative regulation of gene expression (40); regulation of heterochromatin formation (3); epigenetic regulation of gene expression (27); regulation of RNA splicing (1); regulation of mRNA catabolic process (6)
